Set: Ceroid lipofuscinosis neuronal 1
Species: Homo sapiens
Database: Enrichr library Rare Diseases GeneRIF Gene Lists
Set type: genes associated with a disease
Resource: https://www.ncbi.nlm.nih.gov/gene/about-generif

Genes (41):
KCTD7 SQSTM1 POLB NMB CLN5 PPT2 CPS1 TARDBP OPTN CLN6 CERS1 CLN3 AGER SEL1L SMN1 BID CTSL SMN2 GRN PPARA TNF SLC22A12 OGG1 HEXB MFSD8
STXBP1 MAPK13 CTSD CLN9 TPP1 SORT1 TRPM1 RPS6KB1 PSEN1 ATP13A2 PSAP UBQLN2 PPT1 DNAJC5 CLN8 SPG11
